Organism: Rattus norvegicus
Source: Rat Genome Database disease ontology annotations
Evidence codes: ISO sequence orthology; ISS sequence or structural similarity

Genes annotated directly (3):
- Tnni3 (troponin I3, cardiac type): ISO from ClinVar PMID:25741868
- Dnaaf3 (dynein, axonemal, assembly factor 3): ISO from CTD; ISO from OMIM; ISO from ClinVar PMID:25741868; 1 more
- Dnah1 (dynein, axonemal, heavy chain 1): ISO from ClinVar PMID:25741868

Disease: primary ciliary dyskinesia 2
A primary ciliary dyskinesia that is characterized by autosomal recessive inheritance with inner and outer dynein arm defect, otitis media, sinusitis, chronic cough, recurrent respiratory infections, and variable occurence of laterality defects and has material basis in homozygous mutation in the DNAAF3 gene on chromosome 19q13.
Identifier: DOID:0110626
Synonyms: CILD2; DNAAF3-RELATED CONDITION; primary ciliary dyskinesia 2, with or without situs inversus
Parent terms: is a primary ciliary dyskinesia
